Organism: Mus musculus
Source: Mouse Genome Informatics, Mammalian Phenotype annotations of single-gene genotypes

Genes whose perturbation gives this phenotype (20):
- Dnaaf3 (dynein, axonemal assembly factor 3): Dnaaf3<b2b1739Clo>/Dnaaf3<b2b1739Clo>
- Pitx2 (paired-like homeodomain transcription factor 2): Pitx2<tm3.1Jfm>/Pitx2<tm3.1Jfm> PMID:12397115
- Nf1 (neurofibromin 1): Nf1<tm1Fcr>/Nf1<tm1Fcr> PMID:7926784
- Hoxa3 (homeobox A3): Hoxa3<tm1Mrc>/Hoxa3<tm1Mrc> PMID:1673020
- Flvcr2 (feline leukemia virus subgroup C cellular receptor 2): Flvcr2<tm1a(EUCOMM)Hmgu>/Flvcr2<tm1a(EUCOMM)Hmgu>
- Tbx18 (T-box18): Tbx18<tm1Akis>/Tbx18<tm1Akis> PMID:16709898
- Smg9 (SMG9 nonsense mediated mRNA decay factor): Smg9<tm1b(EUCOMM)Wtsi>/Smg9<tm1b(EUCOMM)Wtsi>
- Nr2f2 (nuclear receptor subfamily 2, group F, member 2): Nr2f2<tm1Tsa>/Nr2f2<tm1Tsa> PMID:10215630
- Tal1 (T cell acute lymphocytic leukemia 1): Tal1<tm2Wehi>/Tal1<tm2Wehi> PMID:10572089
- Aplnr (apelin receptor): Aplnr<tm1.1Path>/Aplnr<tm1.1Path> PMID:25062690
- Angptl4 (angiopoietin-like 4): Angptl4<tm1Vlcg>/Angptl4<tm1Vlcg> PMID:21832056
- Dll4 (delta like canonical Notch ligand 4): Dll4<tm1Jrt>/Dll4<tm1Jrt> PMID:15466159
- Actn4 (actinin alpha 4): Actn4<tm1a(EUCOMM)Wtsi>/Actn4<tm1a(EUCOMM)Wtsi>
- Shc1 (src homology 2 domain-containing transforming protein C1): Shc1<tm1Paw>/Shc1<tm1Paw> PMID:10809671
- Osr1 (odd-skipped related transcription factor 1): Osr1<tm1Jian>/Osr1<tm1Jian> PMID:16223478
- Lefty1 (left right determination factor 1): Lefty1<tm1Hmd>/Lefty1<tm1Hmd> PMID:9708731
- Erg (ETS transcription factor): Erg<tm1.1Path>/Erg<tm1.1Path> PMID:25062690
- Commd9 (COMM domain containing 9): Commd9<Gt(AQ0362)Wtsi>/Commd9<Gt(AQ0362)Wtsi> PMID:26553930
- Mycn (Mycn proto-oncogene, bHLH transcription factor): Mycn<tm1Jrt>/Mycn<tm1Par> PMID:8287798
- Ube4b (ubiquitination factor E4B): Ube4b<tm1Kei>/Ube4b<tm1Kei> PMID:16314518

Further genes annotated to more specific terms (170):
1700067K01Rik, Acvrl1, Adamts3, Adcy9, Adm, Adtrp, Ahr, Aip, Anks6, Ap1b1, Arnt, Atg16l1, Atp11a, Auts2, b2b1801Clo, b2b1929Clo, b2b2025Clo, b2b2059Clo, b2b2101Clo, b2b2350Clo, b2b2696.1Clo, b2b2696Clo, b2b2821Clo, b2b386.1Clo, B9d2,
Bmp10, Braf, Brd2, Camsap3, Capza2, Cbs, Cbx6, Ccdc39, Ccm2, Ccn3, Cd2bp2, Cdh5, Celf4, Cep290, Cert1, Cfap45, Cfap53, Cfc1, Chst11, Chtop, Cited2, Cmip, Cog6, Col4a2, Coro1c,
Cplane2, Cpt2, Crim1, Cxadr, Cyp2c23, D930028M14Rik, Daw1, Dema1, Dh, Dhx35, Dmxl2, Dnaaf11, Dnaaf4, Dnah11, Dnah5, Dnai1, Drc1, Dync2h1, Efnb2, Ehbp1l1, Elp1, Epha3, Ephb4, Exoc3l2, Fgf10,
Fgfr2, Flt4, Foxc1, Foxf1, Foxh1, Foxm1, Foxn1, Furin, Fut8, Fuz, Gas2l2, Gdf1, Gja1, Gli3, Gm5544, H13, Hacd2, Hdac7, Hmgxb3, Hmox2, Hspb7, Hspg2, Ift27, Ift74, Invs,
Kctd10, Kifbp, Lefty2, Ltap1, Med1, Mgp, Morc2a, Mrtfb, Mybphl, Myo18b, Npat, Nprl3, Nsun2, Ntf3, Ntrk3, Nxn, Odad2, Pam, Pax3, Pdgfra, Pdgfrb, Pdzk1, Pierce1, Pik3ca, Pikfyve,
Pip5k1c, Pkd2, Plg, Plxnd1, Polb, Prkab1, Prmt7, Prrc2b, Psme4, Psph, Pth1r, Pthlh, Ptprb, Rala, Rbpj, Rpgrip1l, Sema3d, Serpinc1, Setd5, Sh3pxd2a, Shh, Slc20a2, Slc25a20, Ssr2, Syt1,
Tbc1d32, Tbx3, Tcf7l2, Tent5c, Tgfb3, Thim, Tll1, Traf6, Trappc9, Trim45, Trp53bp2, Tulp4, Vegfa, vsd, Wasf2, Wnk1, Xpnpep1, Zic2, Zic3, Zmynd11

Phenotype: abnormal vein morphology
any structural anomaly of the blood vessels that carry blood towards the heart
Identifier: MP:0002725
Synonyms: abnormal venous morphology; venous abnormalities
Parent terms: is a abnormal blood vessel morphology
Child terms with annotated genes: abnormal pulmonary vein morphology (13); abnormal vein development (73); abnormal venule morphology (5); abnormal vena cava morphology (89); venoocclusion (6); abnormal hepatic vein morphology (16); abnormal coronary vein morphology (2); abnormal hepatic portal vein morphology (16); abnormal kidney venous blood vessel morphology (2); abnormal azygos vein morphology (18); abnormal orbital vein morphology (1); abnormal paraumbilical vein morphology (3); abnormal jugular vein morphology (3); abnormal ductus venosus morphology (58); abnormal superior mesenteric vein morphology (1); abnormal perivascular vein cell coverage (1); vein stenosis (19)
